Organism: Homo sapiens
Source: ChEA3 tissue library, urinary
Content: genes co-expressed with the factor in samples of this tissue

Co-expressed genes (299):
RNF111 ARID2 MLLT10 AFF4 BRWD3 SOS1 ANKRD17 PSME4 TNKS2 RALGAPB ZFC3H1 PUM2 USP34 NIPBL KMT2C VCPIP1 NF1 TRIP12 COG5 BICRAL NCOA2 TMEM131 ZNF800 EP300 ARFGEF1
CNOT1 RP1-37M3.8 EMSY UBR5 TNRC6B NCOA6 LATS1 TET2 SETD2 HELZ CDK13 USF3 BIRC6 AKAP11 MYCBP2 ASH1L TNKS RALGAPA1 HECTD1 ATAD2B SEC24B PCF11 RP11-274B21.1 BMPR2 RC3H1
NCOA3 ATF7IP ERBIN KMT2E ZMYM2 ZNF407 KMT2A FBXO38 UBR1 SP1 PAN3 ELF1 DPP8 RELCH ETV6 ANKHD1 PRDM10 NUFIP2 ZCCHC2 DNAJC13 BPTF FRYL TAB2 CHD2 TLK1
ADNP PBRM1 CLOCK BRAF JMJD1C KAT6A KDM7A EPC2 CCSER2 SPG11 ARID1B RP11-393I2.2 DENND4A RAB11FIP1P1 UBR4 INO80D AP1G1 FEM1C MED13 PIAS1 SUPT20H HUWE1 MKLN1 ARHGAP32 BLTP1
ZNF292 AP004289.2 HERC1 CCNT2 USP15 SETD5 VPS13B KDM6A GNPTAB KDM3A GSK3B PDS5A MSL2 FCHSD2 OMG LRRTM2 APC VPS13D PRRC2C ATP7A COG3 DICER1 NFAT5 YLPM1 RPS3P2
ATXN7L1 DGKA CDK12 TET3 ZBED6 MRTFB ARHGAP5 VPS54 CHD9 MAML3 PARP8 NFYA TUT7 RABGAP1L SLK ZNF106 STXBP5 ADAM10 SUPT16HP1 SNX13 ASXL2 FNIP1 OGT RASA1 SBNO1
CEP350 ITSN2 MBD5 ITCH IQGAP1 SESTD1 HEATR5B CTD-2623N2.3 EIF4G2 SP3 ZNF41 UBE4A ERCC6 CILK1 UBN2 NSD3 TPP2 SMG1 ZNF107 ANKIB1 HIVEP1 QSER1 TCF20 RC3H2 INTS6L
SCAF11 ARAP2 PIKFYVE AHR RAPH1 EEA1 FBXO11 KDM5B DDI2 PHF12 KLF3 RASA2 KPNA4 VPS13C TRERF1 ATP2A2 STRN MGA TJP1 GRK3 SIPA1L1 LCOR FAM117B MON2 ENTPD7
LNPEP SLC24A1 ELK4 RP11-162G10.1 MBNL2 TNRC6A HIPK1 TULP4 CLASP1 UBR2 PRDM2 MED12 TANC2 SYNRG DDX3P1 ZFP62 MAP4K5 RP11-16E23.4 R3HCC1L LRRN3 RP11-420A21.1 UBR3 CNOT6L KDM5A ZNF75BP
SAMD12 ZNF134 TAF1 DMXL2 NCKAP1 AP4E1 ZNF217 BRD10 GIT2 HNRNPRP1 ARL4AP1 SMG7 IKZF5 DOP1A MAP3K2 RESF1 AGO4 ARHGAP21 TCP11L2 GTF2A1 ANKHD1-EIF4EBP3 NIPAL2 SLF2 MBNL1 SSH2
WAPL CREBBP AQR SLC38A2 RAPGEF6 LYST BTAF1 IKZF2 FAT1 WDFY3 EDEM3 LRBA RABGAP1 GPATCH8 ATOSA LNX2 TRAF6 SPRED2 RP11-332O19.2 ATP11B RP11-55K22.2 TRPM7 SMCHD1 MBTD1 JAK2
ANKRD50 ALG13 DGKH REL N4BP1 AC006042.8 DMTF1 DOCK5 DDX18P1 ZNF654 TSHZ2 RP5-1049G16.4 RP11-56B16.1 INO80 SLC38A1 WDR7 MARF1 KLHL28 CBLB EIF4G3 SIN3A REV1 RP11-82O19.2 PPP4R3A

Transcription factor: RFX7 (regulatory factor X7)
